# decreased central vision

Organism: Homo sapiens
Source: Harmonizome dataset HPO Gene-Disease Associations
Set type: phenotype
Association: gene-phenotype associations by mapping disease genes to disease phenotypes
Measurement: association by data aggregation

Genes (12):
AIPL1, PDE6H, CLRN1, RPGR, RPE65, ABCC6, PITPNM3, BEST1, RPGRIP1, PROM1, GUCY2D, TRPM1

Link: http://compbio.charite.de/hpoweb/showterm?id=HP:0007663
